Mouse 100 Sst
Mus musculus, Enrichr library Allen Brain Atlas 10x scRNA 2021

Set type: marker genes of a cell type
Resource: https://portal.brain-map.org/

Up-regulated or higher (19):
Arl5a, AW554918, Bcl9, C1d, Cux1, Fchsd2, Gemin7, Greb1l, Gsdme, Hs3st5, Lratd1, Lrch1, Myo16, Ptger3, Rgs8, Rps15a, Rps6ka5, Socs5, Tox2

Down-regulated or lower (33):
- Ablim1 (actin-binding LIM protein 1)
- Arpp21 (cyclic AMP-regulated phosphoprotein, 21)
- Asic2 (acid-sensing ion channel 2)
- Atp2b1 (ATPase, Ca++ transporting, plasma membrane 1)
- B230209E15Rik (RIKEN cDNA B230209E15 gene)
- Brinp1 (bone morphogenic protein/retinoic acid inducible neural specific 1)
- Cacna2d1 (calcium channel, voltage-dependent, alpha2/delta subunit 1)
- Camk2a (calcium/calmodulin-dependent protein kinase II alpha)
- Csmd3 (CUB and Sushi multiple domains 3)
- Dab1 (disabled 1)
- Dync1i1 (dynein cytoplasmic 1 intermediate chain 1)
- Fam135b (family with sequence similarity 135, member B)
- Fam81a (family with sequence similarity 81, member A)
- Gabbr2 (gamma-aminobutyric acid type B receptor subunit 2)
- Gabra1 (gamma-aminobutyric acid type A receptor subunit alpha 1)
- Gabrb2 (gamma-aminobutyric acid type A receptor subunit beta 2)
- Hecw2 (HECT, C2 and WW domain containing E3 ubiquitin protein ligase 2)
- Khdrbs3 (KH domain containing, RNA binding, signal transduction associated 3)
- Marchf1 (membrane associated ring-CH-type finger 1)
- Msra (methionine sulfoxide reductase A)
- Nell2 (NEL-like 2)
- Pcsk2 (proprotein convertase subtilisin/kexin type 2)
- Prickle1 (prickle planar cell polarity protein 1)
- Prkcb (protein kinase C, beta)
- Rasgrf1 (RAS protein-specific guanine nucleotide-releasing factor 1)
- Rgs7 (regulator of G protein signaling 7)
- Rora (RAR-related orphan receptor alpha)
- Setbp1 (SET binding protein 1)
- Gda (guanine deaminase)
- Sorl1 (sortilin-related receptor, LDLR class A repeats-containing)
- Sv2b (synaptic vesicle glycoprotein 2b)
- Tmem132b (transmembrane protein 132B)
- Tnik (TRAF2 and NCK interacting kinase)
